# Ichthyosis Congenita II

Organism: Homo sapiens
Source: Enrichr library DisGeNET
Set type: genes associated with a disease
Resource: https://www.disgenet.org

Genes (9):
- TGM1 (transglutaminase 1)
- LIPN (lipase family member N)
- SDR9C7 (short chain dehydrogenase/reductase family 9C member 7)
- ALOX12B (arachidonate 12-lipoxygenase, 12R type)
- SULT2B1 (sulfotransferase family 2B member 1)
- NIPAL4 (NIPA like domain containing 4)
- CYP4F22 (cytochrome P450 family 4 subfamily F member 22)
- ALOXE3 (arachidonate epidermal lipoxygenase 3)
- ABCA12 (ATP binding cassette subfamily A member 12)
